Compound: methotrexate
Species: Homo sapiens
Database: DSigDB
Evidence: PubChem bioassay activity

Targets (19):
- NCOA3 (nuclear receptor coactivator 3): IC50 0.21097 uM
- NR5A1 (nuclear receptor subfamily 5 group A member 1)
- PPARG (peroxisome proliferator activated receptor gamma): Potency 0.4467 uM
- MDM4 (MDM4 regulator of p53)
- POLH (DNA polymerase eta): Potency 31.6228 uM
- KLK7 (kallikrein related peptidase 7)
- MDM2 (MDM2 proto-oncogene)
- MPHOSPH8 (M-phase phosphoprotein 8): Potency 79.4328 uM
- IDH1 (isocitrate dehydrogenase (NADP(+)) 1): Potency 0.0052 uM
- POLB (DNA polymerase beta): Potency 39.8107 uM
- TNFRSF10B (TNF receptor superfamily member 10b)
- EHMT2 (euchromatic histone lysine methyltransferase 2): Potency 7.5193 uM; Potency 7.9433 uM
- VDR (vitamin D receptor): Potency 39.8107 uM
- NFE2L2 (NFE2 like bZIP transcription factor 2): Potency 0.0097 uM; Potency 0.0596 uM; Potency 0.1536 uM; Potency 0.5805 uM
- NR1H4 (nuclear receptor subfamily 1 group H member 4): Potency 0.3758 uM
- NCOA1 (nuclear receptor coactivator 1)
- POLI (DNA polymerase iota): Potency 31.6228 uM
- NR5A2 (nuclear receptor subfamily 5 group A member 2)
- TDP1 (tyrosyl-DNA phosphodiesterase 1): Potency 0.0103 uM; Potency 0.0106 uM; Potency 0.0211 uM; Potency 0.0411 uM
